Compound: PD233772
Species: Homo sapiens
Database: Probes & Drugs

Targets (6):
- TDP1 (tyrosyl-DNA phosphodiesterase 1): biochemical pActivity 4.45
- PKM (pyruvate kinase M1/2): biochemical pActivity 5.15
- FFP: biochemical pActivity 5.45
- TGR: biochemical pActivity 4.45
- POLB (DNA polymerase beta): biochemical pActivity 4.65
- MAPT (microtubule associated protein tau): biochemical pActivity 4.95
